rheumatoid arthritis
Homo sapiens, Harmonizome dataset GWASdb SNP-Disease Associations

An arthritis that is an autoimmune disease which attacks healthy cells and tissue located_in joint. (Human Disease Ontology, DOID_7148)

Link: http://jjwanglab.org/gwasdb/gwasdb2/gwasdb2/go_trait/DOID:7148
Set type: disease
Association: gene-disease associations by manual GWAS curation
Measurement: genetic association by data aggregation from genome-wide association and other genetic association studies

Genes (635):
TSBP1, BTNL2, HLA-DRA, HCG23, TAP2, PRRC2A, TNXB, CFB, LPP, HLA-DQA2, HLA-DQB2, AGER, NOTCH4, HLA-DQB1, PBX2, HSPA1L, MSH5, HLA-DQA1, LY6G5C, AIF1, PPT2, SLC44A4, LY6G6F, HLA-C, C2,
BLTP1, ATF6B, ATP6V1G2-DDX39B, WHR1, TRIM10, TRIM26, EGFL8, TRIM40, BAG6, HLA-DOB, APOM, HLA-DPA1, RNF5, MICA, EHMT2, GPSM3, SKIC2, ATXN2, NFKBIE, C6orf47, PPP1R11, CCR6, TRIM15, HLA-B, ARID5B,
ATAT1, HCG18, HLA-DPB1, TRIM31, ETS1, AGPAT1, PRRT1, LOC100294145, TAGAP, VARS1, PSORS1C1, HLA-DOA, MUCL3, BRD2, HCG26, TRAF1, POLR1HASP, LY6G6C, MUC22, NELFE, VARS2, PUS10, VPS52, PSMB8, ANXA3,
GPANK1, TRIM39, UQCC2, IP6K3, REL, PTPN2, CCHCR1, ANKRD55, IL2RA, HLA-DMB, SH2B3, CD247, ATP6V1G2, TNPO3, RSBN1, DHX16, YDJC, BACH2, STAT4, NFKBIL1, BCL2L15, PSMB9, SPRED2, PDE2A, SYNGAP1,
MMEL1, CCSER2, ZMIZ1, MCCD1, CSNK2B, DDX39B, CLIC1, VWA7, ZBTB22, ITPR3, COL11A2, SNHG32, ICOSLG, CD40, HSD17B8, LST1, AIRE, RTKN2, PTPN22, ICOS, PHTF1, CASTOR1, PLEK, ARHGAP31, ATP8A1,
CTLA4, UBASH3A, HCG27, KIF5A, WDFY4, LOC100287329, UBE2L3, OCA2, C5, PADI4, SEC24B, CCL27, TNF, MBP, MAP3K4, MACIR, PSMA4, FAM107A, SPSB1, ELMO1, ZKSCAN4, CNTFR, CDSN, DOK6, NKAPL,
CD84, MCTP1, ZSCAN26, PPP1R10, RNF39, GALNT18, PPM1H, RIT2, MICB, OR12D3, RAB14, TNFAIP3, GNL1, CEP89, SLC7A1, ENOX1, MDGA2, CLSTN2, GABBR1, C6orf15, DDX6, SLC6A11, ZNF175, PGBD1, MAGI3,
DAXX, IRF5, CTIF, LOC401324, ASB15, PRKCH, PHACTR3, PDS5A, MDC1, PSORS1C3, RPS18, TSPAN5, ZNF302, MOB3B, TAPBP, PAPOLA, N4BP1, PLEKHA1, ETFA, TCF19, ISG20, LOC100130458, IFI16, NRM, MYO18B,
RCHY1, DKK3, NTN1, PCM1, CEP128, ZNF165, CNTN4, IL6R, GRIN2A, PRICKLE1, UBN2, IL11RA, NRG3, CTNNA3, ARHGEF3, PON1, GCH1, CD28, ZKSCAN8P1, TRPS1, PRKN, LOC643770, DCLRE1C, CNTNAP4, LEMD2,
PTPRD, UHRF2, HPCAL1, CEP43, RNASET2, MLN, UNC5C, CFL1, CACNG4, SLCO1C1, CERS6, CDK6, PRKCB, DNAI1, ACER1, SPTLC3, ADGRB3, MRPS31, SCN7A, BLK, ZBTB38, ENHO, OR2W1, RBFOX2, BAX,
PAPOLG, PEAK1, DSCAM, HLCS, TRHDE, ALPL, TUT7, PRKCE, SLC71A2, GSN, PPP1R18, TNR, PPP2R3C, LOC100505938, EMILIN2, ARL15, HSPA14, PARD3B, CDNF, ERBB4, SPHKAP, EIF4E3, HLA-F-AS1, TGFBR3, LOC285819,
MMP16, ADAMTS1, C9orf152, RASSF8, ANAPC4, SHKBP1, EMSY, FOXO1, PADI2, YTHDC2, FAM135B, TMEM135, DEPDC5, NPAT, ATP10D, DNAH8, TRPC1, POU5F1, KAZN, ZNF438, FHIT, PDC, MUS81, CALCR, PALM2AKAP2,
INF2, PCDH9, PSMB2, AMFR, ELF5, LY6G6D, ELOVL6, NELL1, CDC42BPB, MARCHF8, COL28A1, CNTN5, TATDN3, NPAS2, MAGI2, EFNA5, MAP2K6, RIN3, SLC39A11, ANKRD12, GPR137B, KCNJ6, EPAS1, VIT, FIBP,
CELF2, LRP11, WDR7, NACC1, TGFB2, PLCB1, DLG2, LAMA3, SOX5, LOC729506, SGCD, CSN1S2AP, WDR62, ST6GAL1, TCF12, TBC1D8, MUC21, CHGB, REST, KIF26B, KLHL3, SHISA9, HLA-DMA, CLEC2D, DGKB,
PID1, DLGAP1, MACF1, BDKRB2, ZFP57, THYN1, TPTEP1, ETV7, PVT1, IL23R, ACMSD, ADRA1B, ANO2, TCF4, ARID1B, SLCO1B7, RWDD4, PANK4, PPHLN1, VSTM4, ABR, MOG, NLGN1, ZNF460, SWAP70,
ABCB1, GRAMD4, PTPRC, SH3BP2, KCNS3, NHSL1, ZSCAN23, CDH23, KCNH5, ABCA13, CLEC4A, PRKG1, SLAMF6, CETP, CYFIP1, ANXA6, PTCD3, ALOX5, SEMA6D, CSMD1, PRMT1, ATP9A, TLK1, NOX3, ADGRE4P,
GRM7, CARM1, PDE1B, PLPPR5, FARP1, LRP1B, TMEM232, AP3D1, PCSK2, KCMF1, CCDC170, STPG2, MCC, CTNNA2, FOXP1, RAC1, LIMCH1, MACROD2, LOC100288974, CARD8, FER, RCOR1, PXT1, XYLT1, LOC100505718,
EXPH5, CELF6, PAIP2B, TSNARE1, SAMD12, SPTBN1, BOLA3-DT, KCNT2, GFRA1, GSDMB, LMNTD1, ZFAND4, JAKMIP1, NPAS3, MBL2, GTF3C3, IL2RB, TPH2, SIGLEC6, LINGO2, LHFPL6, PPT1, FNDC1, ZNF516, LOC285889,
GALNTL6, OLFM4, ABTB3, CACHD1, TIMMDC1, REEP3, CACNA2D3, EYA4, LARGE1, ARHGAP8, PLA2G4E, C8orf34, SGF29, CAMK1D, PCID2, UPF2, BRI3BP, WARS2, LINC00578, ERC2, LINC01121, IL20RA, OR51A7, SMCO4, SEMA5A,
DAB1, JMJD1C, AUTS2, GOSR1, CDKAL1, TNFRSF1B, COL14A1, FABP6, NTRK2, CHN2, EFCAB11, CDK14, METAP1D, PROX1-AS1, GLRA3, ARHGAP44, ASIC5, EXT1, TACC2, PDGFD, SCHIP1, PLD5, NRBF2, CYP4F8, TRIOBP,
ROBO2, FGF1, CCDC148, CNTN6, ADGRL2, MCUB, ELK3, ITK, PKM, CNBD1, CRMP1, SLC2A9, PTBP3, HIVEP3, RAE1, MEG8, FCRLA, GPR37L1, IQCJ, IQCJ-SCHIP1, WWOX, TPST2, SYT6, LOC730102, ASB13,
PHLDB2, MCF2L2, ALKBH8, ANK2, GRM8, SLC24A4, NOL10, ZNRF3, SH3YL1, GOLIM4, TMEM176A, REC114, PDSS2, LRRC69, NUP93, TEC, PDZD2, SLC6A1, GPR176, AKNA, TVP23C, KLHL28, ROR2, TLCD3A, OBSCN,
CHFR, LOC283299, MYO9A, FAM167A, ENPP6, MAMDC2, TNN, NOS1AP, ENPP2, FMN2, LMX1A, PARP6, NFIA, CSF1R, CUL5, N4BP2, RBFOX1, ADAM19, AGBL1, CDH13, KCNA2, GIGYF2, CLDN10, OR51B6, BPGM,
SMC5, RRAGD, PLCXD2, ABHD10, ARHGAP25, SLC26A7, PDE1C, VTCN1, LAMA1, NGF, EDAR, CHRND, FRA10AC1, SCML4, MYH13, ANTXR2, LAMB4, HM13, DMRTB1, RNLS, THADA, CLASP2, MKRN2, PEBP4, ADAD1,
SLC9A9, TTC28, DPP10, MGLL, RAF1, ATP6V1B1, LOC285423, DPY19L1P1, RPS6KB1, COL1A2, BCAT1, JDP2, ZNF160, TSPAN9, NCK2, RAP1GAP2, ATG5, PMP22, ADGRL4, ALDH1L1, PTPRS, ZNF365, IGSF5, ALDH18A1, AHI1,
EPHA5, SLX4IP, TMEM178A, GAD2, COG6, LTF, AMBRA1, ADGRV1, VPS13B, LRRFIP1
